Organism: Homo sapiens
Source: MSigDB 2026.2.Hs, WikiPathways

Members (8):
- CBFB (core-binding factor subunit beta)
- CUL2 (cullin 2)
- ELOB (elongin B)
- ELOC (elongin C)
- NAE1 (NEDD8 activating enzyme E1 subunit 1)
- RBX1 (ring-box 1)
- UBA3 (ubiquitin like modifier activating enzyme 3)
- ZYG11B (zyg-11 family member B, cell cycle regulator)

Gene set: WP_HIJACK_OF_UBIQUITINATION_BY_SARS_COV_2
Hijack of ubiquitination by SARS CoV 2
Exact source: WP4860
